IL12RB1 (Homo sapiens): relations recorded in curated interaction databases

IL12RB1 interacts with ACAD10 (BioGRID) [PMID 33961781]; AHR (BioGRID) [PMID 33961781]; BTRC (BioGRID) [PMID 33961781]; CAD (BioGRID) [PMID 33961781]; CFTR (IntAct) [PMID 35156780]; CHPF2 (BioGRID) [PMID 33961781]; CLSTN1 (BioGRID) [PMID 33961781]; CRELD2 (BioGRID) [PMID 26186194, 33961781]; CSPG4 (BioGRID) [PMID 33961781]; DDX19B (BioGRID) [PMID 33961781]; DNAJC16 (BioGRID) [PMID 33961781]; DNAJC3 (BioGRID) [PMID 33961781]; DTYMK (BioGRID) [PMID 33961781]; ESRP2 (BioGRID) [PMID 33961781]; FASTKD3 (BioGRID) [PMID 33961781]; FBXO2 (BioGRID) [PMID 33961781]; FECH (BioGRID) [PMID 33961781]; GANAB (BioGRID) [PMID 33961781]; GATB (BioGRID) [PMID 33961781]; HDHD5 (BioGRID) [PMID 33961781]; HLA-C (BioGRID) [PMID 33961781]; HSPA5 (IntAct/BioGRID) [PMID 26186194, 28514442, 33961781]; IL12A (IntAct/DIP) [PMID 8943050, 11114383]; IL12B (IntAct/HPRD) [PMID 7843232, 11114383]; IL12RB2 (HPRD) [PMID 8943050].
IL12RB1 interacts with IL23A (IntAct/BioGRID/HPRD) [PMID 11114383, 12023369]; IL23R (IntAct/BioGRID/HPRD) [PMID 12023369]; ISOC2 (IntAct/BioGRID) [PMID 26186194, 28514442]; ITGB5 (BioGRID) [PMID 33961781]; JAG2 (BioGRID) [PMID 33961781]; LAMB2 (BioGRID) [PMID 33961781]; LOXL2 (IntAct/BioGRID) [PMID 26186194, 28514442, 33961781]; LTBP3 (BioGRID) [PMID 33961781]; MAN1B1 (BioGRID) [PMID 33961781]; MISP (BioGRID) [PMID 33961781]; MOCS3 (BioGRID) [PMID 33961781]; NEU1 (BioGRID) [PMID 33961781]; NEU3 (BioGRID) [PMID 33961781]; NPC2 (BioGRID) [PMID 33961781]; NPTX1 (IntAct/BioGRID) [PMID 28514442]; NUBP2 (BioGRID) [PMID 33961781]; NUBPL (BioGRID) [PMID 33961781]; OS9 (BioGRID) [PMID 33961781]; PCSK9 (BioGRID) [PMID 33961781]; POLD3 (BioGRID) [PMID 33961781]; POTEE (BioGRID) [PMID 33961781]; PPOX (BioGRID) [PMID 33961781]; PRPS1 (BioGRID) [PMID 33961781]; PSMD14 (BioGRID) [PMID 30745168]; RAD51C (BioGRID) [PMID 26186194].
IL12RB1 interacts with SEMA3B (BioGRID) [PMID 33961781]; SLC25A6 (BioGRID) [PMID 33961781]; SNRPD3 (IntAct/BioGRID) [PMID 21988832]; SPNS1 (BioGRID) [PMID 33961781]; STAT4 (HPRD) [PMID 10415122]; STK39 (BioGRID) [PMID 33961781]; TATDN1 (BioGRID) [PMID 33961781]; TCP11L1 (BioGRID) [PMID 33961781]; TIMP1 (BioGRID) [PMID 33961781]; TM9SF2 (BioGRID) [PMID 33961781]; TRIM54 (IntAct) [PMID 31391242]; TRMT2A (BioGRID) [PMID 33961781]; TRMT44 (IntAct/BioGRID) [PMID 26186194, 28514442, 33961781]; TUBA1A (BioGRID) [PMID 26186194, 33961781]; TUBA1C (BioGRID) [PMID 33961781]; TUBA4A (IntAct/BioGRID) [PMID 26186194, 28514442, 33961781]; TUBB (BioGRID) [PMID 33961781]; TUBB1 (BioGRID) [PMID 33961781]; TUBB2A (BioGRID) [PMID 33961781]; TUBB3 (IntAct/BioGRID) [PMID 26186194, 28514442, 33961781]; TUBB4A (IntAct/BioGRID) [PMID 26186194, 28514442, 33961781]; TUBB4B (BioGRID) [PMID 33961781]; TUBB6 (BioGRID) [PMID 33961781]; TUBB8 (IntAct/BioGRID) [PMID 26186194, 28514442, 33961781]; TUFM (BioGRID) [PMID 33961781].
IL12RB1 interacts with TXNIP (IntAct/BioGRID) [PMID 26186194, 28514442, 33961781]; TYK2 (BIND) [PMID 9038232]; VWDE (BioGRID) [PMID 33961781]; ZNF146 (BioGRID) [PMID 33961781]; ZNF185 (BioGRID) [PMID 33961781]; ZNG1A (IntAct/BioGRID) [PMID 26186194, 28514442, 33961781]; ZNG1B (BioGRID) [PMID 33961781].
IL12RB1 is in a complex with IL12A (CORUM) [PMID 9498755, 12948519, 15561601]; IL12B (CORUM) [PMID 7527811, 9498755, 12948519, 15546391, 15561601]; IL12RB2 (CORUM) [PMID 7527811, 8943050, 12948519, 15561601].